Organism: Macaca mulatta
Source: Gene Ontology annotations
Aspect: biological process
Evidence codes: IBA biological aspect of ancestor; IEA electronic annotation; ISS sequence or structural similarity

Genes annotated directly (4):
- ELL: involved in, IBA; IEA
- PPP1R10 (protein phosphatase 1 regulatory subunit 10): involved in, IEA; ISS
- CDK13 (cyclin dependent kinase 13): involved in, IBA; IEA
- CDK12 (cyclin dependent kinase 12): involved in, IEA; IBA

Genes annotated directly: involved in, IEA (16):
AFF1, BTBD18, CCNK, CCNT1, CCNT2, CDK9, CTNNB1, GTF2F1, LDB1, LRRC27, PPP1CA, PWWP2A, SUPT5H, TOX4, WDR82, ZMYND8

Genes annotated directly: involved in, IBA (4):
ELL3, CDC73, ELL2, F6TR90

GO term: positive regulation of transcription elongation by RNA polymerase II
Any process that activates or increases the frequency, rate or extent of transcription elongation, the extension of an RNA molecule after transcription initiation and promoter clearance by the addition of ribonucleotides, catalyzed by RNA polymerase II.
Identifier: GO:0032968
Synonyms: positive regulation of RNA elongation from RNA polymerase II promoter; positive regulation of transcription elongation from RNA polymerase II promoter
Parent terms: is a positive regulation of DNA-templated transcription, elongation; is a regulation of transcription elongation by RNA polymerase II; is a positive regulation of transcription by RNA polymerase II
Regulates: positively regulates transcription elongation by RNA polymerase II
